Rdbp (negative elongation factor complex member E, Rdbp)
Mus musculus, RegNetwork

Targets (44):
- Ccnh (cyclin H)
- Ccnl1 (cyclin L1)
- Ccnt1 (cyclin T1)
- Cdk7 (cyclin dependent kinase 7)
- Ctdp1 (CTD phosphatase subunit 1)
- Ctr9 (CTR9 homolog, Paf1/RNA polymerase II complex component)
- Ell (elongation factor RNA polymerase II)
- Eloa (elongin A)
- Elob (elongin B)
- Eloc (elongin C)
- Elp1 (elongator complex protein 1)
- Elp2 (elongator acetyltransferase complex subunit 2)
- Elp3 (elongator acetyltransferase complex subunit 3)
- Ercc2 (excision repair cross-complementing rodent repair deficiency, complementation group 2)
- Ercc3 (excision repair cross-complementing rodent repair deficiency, complementation group 3)
- Ercc6 (excision repair cross-complementing rodent repair deficiency, complementation group 6)
- Gtf2f1 (general transcription factor IIF, polypeptide 1)
- Gtf2f2 (general transcription factor IIF, polypeptide 2)
- Gtf2h3 (general transcription factor IIH, polypeptide 3)
- Gtf2h4 (general transcription factor II H, polypeptide 4)
- Hsp90ab1 (heat shock protein 90 alpha (cytosolic), class B member 1)
- Leo1 (Leo1, Paf1/RNA polymerase II complex component)
- Mnat1 (menage a trois 1)
- Ncbp1 (nuclear cap binding protein subunit 1)
- Ncbp2 (nuclear cap binding protein subunit 2)
- Nelfb (negative elongation factor complex member B)
- Nufip1 (nuclear FMR1 interacting protein 1)
- Paf1 (Paf1, RNA polymerase II complex component)
- Pex2 (peroxisomal biogenesis factor 2)
- Polr2b (polymerase (RNA) II (DNA directed) polypeptide B)
- Polr2d (polymerase (RNA) II (DNA directed) polypeptide D)
- Polr2e (polymerase (RNA) II (DNA directed) polypeptide E)
- Polr2f (polymerase (RNA) II (DNA directed) polypeptide F)
- Polr2g (polymerase (RNA) II (DNA directed) polypeptide G)
- Polr2h (polymerase (RNA) II (DNA directed) polypeptide H)
- Polr2i (polymerase (RNA) II (DNA directed) polypeptide I)
- Polr2j (polymerase (RNA) II (DNA directed) polypeptide J)
- Polr2k (polymerase (RNA) II (DNA directed) polypeptide K)
- Polr2l (polymerase (RNA) II (DNA directed) polypeptide L)
- Rtf1 (RTF1, Paf1/RNA polymerase II complex component)
- Skic8 (SKI8 subunit of superkiller complex)
- Supt4a (SPT4A, DSIF elongation factor subunit)
- Supt5 (suppressor of Ty 5, DSIF elongation factor subunit)
- Tcea1 (transcription elongation factor A (SII) 1)
